# PD228196

Organism: Homo sapiens
Source: Probes & Drugs

Targets (6):
- MAPK1 (mitogen-activated protein kinase 1): biochemical pActivity 5.05
- AMPC: biochemical pActivity 5.65
- KMT2A (lysine methyltransferase 2A): biochemical pActivity 4.95
- ALDH1A1 (aldehyde dehydrogenase 1 family member A1): biochemical pActivity 4.6
- MEN1 (menin 1): biochemical pActivity 4.95
- RORC (RAR related orphan receptor C): biochemical pActivity 4.58
